TFF1 (Homo sapiens): relations recorded in curated interaction databases

TFF1 interacts with AKT1 (IntAct/BioGRID) [PMID 25640309]; APC (IntAct/BioGRID) [PMID 25640309]; ATM (IntAct/BioGRID) [PMID 25640309]; BTN3A1 (IntAct/BioGRID) [PMID 21982860]; BTNL8 (IntAct/BioGRID) [PMID 21982860]; CAVIN1 (BioGRID) [PMID 9582279]; CD300LD (IntAct/BioGRID) [PMID 21982860]; CREBBP (BIND) [PMID 10490106]; CTNNB1 (BIND) [PMID 15304487]; DENND4A (BIND) [PMID 14980218]; DNMT1 (BIND) [PMID 15870696]; E2F4 (BIND) [PMID 15525513, 15782160]; EP300 (BIND) [PMID 10490106]; ESR1 (BIND) [PMID 10490106, 15304487, 15345050, 15940264, 16009131]; ESR2 (IntAct/BioGRID) [PMID 25640309]; FCRL4 (IntAct/BioGRID) [PMID 21982860]; FGFR2 (IntAct/BioGRID) [PMID 25640309]; FOXA1 (BIND) [PMID 16009131]; GKN2 (HPRD) [PMID 15924415]; H3-4 (BIND) [PMID 15019994, 15680324]; H4C1 (BIND) [PMID 15019994, 15345777]; H4C11 (BIND) [PMID 15019994, 15345777]; H4C12 (BIND) [PMID 15019994, 15345777]; H4C13 (BIND) [PMID 15019994, 15345777]; H4C14 (BIND) [PMID 15019994, 15345777].
TFF1 interacts with H4C15 (BIND) [PMID 15019994, 15345777]; H4C16 (BIND) [PMID 15019994, 15345777]; H4C2 (BIND) [PMID 15019994, 15345777]; H4C3 (BIND) [PMID 15019994, 15345777]; H4C4 (BIND) [PMID 15019994, 15345777]; H4C5 (BIND) [PMID 15019994, 15345777]; H4C6 (BIND) [PMID 15019994, 15345777]; H4C8 (BIND) [PMID 15019994, 15345777]; H4C9 (BIND) [PMID 15019994, 15345777]; HDAC1 (BIND) [PMID 15870696]; HDAC3 (BIND) [PMID 15870696]; HDAC7 (BIND) [PMID 15870696]; HEATR6 (BIND) [PMID 16009131]; MECP2 (BIND) [PMID 15870696]; MED1 (BIND) [PMID 15989967]; MED11 (BIND) [PMID 15989967]; MED19 (BIND) [PMID 15989967]; MED21 (BIND) [PMID 15989967]; MED25 (BIND) [PMID 15989967]; MTA1 (BIND) [PMID 15870696]; MUC6 (HPRD) [PMID 10673290]; PADI4 (BIND) [PMID 15339660, 15345777]; PIEZO1 (IntAct) [PMID 24798994]; POLR2A (BIND) [PMID 15899964, 16009131]; RAD51 (IntAct/BioGRID) [PMID 25640309].
TFF1 interacts with RBL2 (BIND) [PMID 15525513]; RBM23 (BIND) [PMID 15694343]; SGTB (IntAct/BioGRID) [PMID 32296183]; SIGLEC8 (IntAct/BioGRID) [PMID 21982860]; SP1 (BIND) [PMID 14980218]; TAF1 (BIND) [PMID 15899964]; TP53 (BIND) [PMID 14980218]; TSG101 (IntAct/BioGRID) [PMID 25640309]; UBQLN1 (IntAct/BioGRID/HPRD) [PMID 16189514, 32296183]; UBQLN4 (IntAct/BioGRID/HPRD) [PMID 16713569]; VSNL1 (IntAct/BioGRID) [PMID 32296183]; XRCC3 (IntAct/BioGRID) [PMID 25640309]; ZNF250 (IntAct/BioGRID) [PMID 25416956].